GO term: ERBB2-EGFR signaling pathway
Species: Rattus norvegicus
Database: Gene Ontology annotations
Description: The series of molecular signals initiated by binding of a ligand to an epidermal growth factor receptor (EGFR/ERBB1) on the surface of a cell, followed by transmission of the signal by a heterodimeric complex of ERBB2 and EGFR. ERBB2, which does not bind any known ligand, is activated through formation of a heterodimer with another ligand-activated ERBB family member such as EGFR.
Identifier: GO:0038134
Synonyms: EGFR-HER2 signaling pathway; ERBB2-EGFR signalling pathway
Parent terms: is a epidermal growth factor receptor signaling pathway; is a ERBB2 signaling pathway
Aspect: biological process
Evidence codes: IEA electronic annotation; ISO sequence orthology

Genes annotated directly (8):
- Areg (amphiregulin): acts upstream of or within, ISO | involved in, IEA; ISO
- Btc (betacellulin): involved in, ISO
- Egf (epidermal growth factor): acts upstream of or within, ISO | involved in, ISO
- Egfr (epidermal growth factor receptor): acts upstream of or within, ISO | involved in, IEA; ISO
- Erbb2 (erb-b2 receptor tyrosine kinase 2): acts upstream of or within, ISO | involved in, ISO
- Ereg (epiregulin): acts upstream of or within, ISO | involved in, IEA; ISO
- Hbegf (heparin-binding EGF-like growth factor): involved in, IEA; ISO
- Tgfa (transforming growth factor alpha): acts upstream of or within, ISO | involved in, ISO
